Organism: Mus musculus
Source: MSigDB 2026.2.Mm, GO biological process

Members (56):
- Parp1 (poly (ADP-ribose) polymerase family, member 1)
- Ddx5 (DEAD box helicase 5)
- Srarp (steroid receptor associated and regulated protein)
- Vps18 (VPS18 CORVET/HOPS core subunit)
- Cnot1 (CCR4-NOT transcription complex, subunit 1)
- Fshr (follicle stimulating hormone receptor)
- Dnaaf4 (dynein axonemal assembly factor 4)
- Ncoa1 (nuclear receptor coactivator 1)
- Wbp2 (WW domain binding protein 2)
- Ddrgk1 (DDRGK domain containing 1)
- Padi2 (peptidyl arginine deiminase, type II)
- Lbh (limb-bud and heart)
- Isl1 (ISL1 transcription factor, LIM/homeodomain)
- Src (src proto-oncogene, non-receptor tyrosine kinase)
- Ufm1 (ubiquitin-fold modifier 1)
- Skp2 (S-phase kinase-associated protein 2)
- Hdac2 (histone deacetylase 2)
- Kank2 (KN motif and ankyrin repeat domains 2)
- Med1 (mediator complex subunit 1)
- Zfp366 (zinc finger protein 366)
- Ddx17 (DEAD box helicase 17)
- Esr1 (estrogen receptor 1 (alpha))
- Kmt2d (lysine (K)-specific methyltransferase 2D)
- Foxa1 (forkhead box A1)
- Ccdc62 (coiled-coil domain containing 62)
- Cnot2 (CCR4-NOT transcription complex, subunit 2)
- Lats1 (large tumor suppressor)
- Ppargc1b (peroxisome proliferative activated receptor, gamma, coactivator 1 beta)
- Gm42742
- Carm1 (coactivator-associated arginine methyltransferase 1)
- Ubr5 (ubiquitin protein ligase E3 component n-recognin 5)
- Hdac1 (histone deacetylase 1)
- Phb2 (prohibitin 2)
- Hdac6 (histone deacetylase 6)
- Pak1 (p21 (RAC1) activated kinase 1)
- Ufl1 (UFM1 specific ligase 1)
- Trp63 (transformation related protein 63)
- Cnot3 (CCR4-NOT transcription complex, subunit 3)
- Vps11 (VPS11, CORVET/HOPS core subunit)
- Ahr (aryl-hydrocarbon receptor)
- Cdk12 (cyclin dependent kinase 12)
- Pou4f2 (POU domain, class 4, transcription factor 2)
- Ar (androgen receptor)
- Uba5 (ubiquitin-like modifier activating enzyme 5)
- Cnot9 (CCR4-NOT transcription complex, subunit 9)
- Ufsp2 (UFM1-specific peptidase 2)
- Gper1 (G protein-coupled estrogen receptor 1)
- Cyp7b1 (cytochrome P450, family 7, subfamily b, polypeptide 1)
- Safb (scaffold attachment factor B)
- Rbfox2 (RNA binding protein, fox-1 homolog (C. elegans) 2)
- Trip4 (thyroid hormone receptor interactor 4)
- Brca1 (breast cancer 1, early onset)
- Esr2 (estrogen receptor 2 (beta))
- Taf7 (TATA-box binding protein associated factor 7)
- Strn3 (striatin, calmodulin binding protein 3)
- Psmc3ip (proteasome (prosome, macropain) 26S subunit, ATPase 3, interacting protein)

Set: GOBP_ESTROGEN_RECEPTOR_SIGNALING_PATHWAY
estrogen receptor signaling pathway
Exact source: GO:0030520
